Organism: Bos taurus
Source: Gene Ontology annotations
Aspect: biological process
Evidence codes: IEA electronic annotation; ISS sequence or structural similarity

Genes annotated directly (1):
- SLC29A3 (solute carrier family 29 member 3): involved in, IEA; ISS

Genes annotated directly: involved in, IEA (4):
SLC28A2 SLC28A3 SLC29A1 SLC29A2

GO term: uridine transmembrane transport
The directed movement of uridine, uracil riboside, across a lipid bilayer, by means of some agent such as a transporter or pore.
Identifier: GO:0015862
Parent terms: is a pyrimidine nucleoside transport; is a pyrimidine-containing compound transmembrane transport; is a nucleoside transmembrane transport
